OSBPL10
Homo sapiens, Harmonizome dataset Pathway Commons Protein-Protein Interactions

oxysterol binding protein-like 10. This gene encodes a member of the oxysterol-binding protein (OSBP) family, a group of intracellular lipid receptors. Like most members, the encoded protein contains an N-terminal pleckstrin homology domain and a highly conserved C-terminal OSBP-like sterol-binding domain. Multiple transcript variants encoding different isoforms have been found for this gene. [provided by RefSeq, Mar 2010] (NCBI Entrez Gene Database, 114884)

Link: http://www.ncbi.nlm.nih.gov/gene/114884
Set type: interacting protein
Association: protein-protein associations from low-throughput or high-throughput protein-protein interaction data
Measurement: association by data aggregation

Genes (529):
ABR, MAPK7, SEC22B, MTOR, MPHOSPH9, CHD3, DOCK5, COG4, STARD5, NET1, DYNC1LI2, PRKAG1, WRNIP1, ANXA9, SMC4, SPTBN1, RPS6KA5, ARCN1, RAP1A, EPHA2, TJP1, SCARB2, CDC5L, TXLNA, UCHL3,
PLEKHA5, CLTC, SEPTIN11, SMC1A, RAB10, PDS5B, COMMD3, XIAP, EPB41L2, NAPG, VAMP3, DNMBP, PIN1, SPRYD3, MRE11, FGD4, PTK2, XPOT, VPS35, PPP4R3A, BCAP29, PLA2G4A, CHD4, TCEAL2, TRIM28,
PIK3R1, GPRC5A, DPP3, STARD10, EHD1, DNM2, OSBP, STAT3, NUP153, ATP6V1C1, WRAP73, POLR1B, WASHC2A, COPB2, COPG1, PLEKHA7, LMO7, VAPA, NUDC, KIF2A, RANBP17, RHOA, RTN3, TCEAL4, VPS29,
ARL6IP1, SNPH, NRAS, RSU1, GDI2, ERGIC3, EIF2B1, BUB3, GRB2, SWAP70, VAMP7, SMC2, RAB2A, VPS36, HSPA1B, CLTA, ATP6V1C2, SEPTIN2, MAPK3, RIMS1, PRKDC, MAPKAPK3, PLEKHA2, RAB21, RAB3GAP1,
ATAD3B, ZC3H18, ATP6V1D, CALR, BAZ1A, SEPTIN10, MMP2, PPP1R7, RAP2B, RRAS2, CHMP5, RINT1, IQGAP2, CDK5, TRIM24, MAPK14, ARAP1, SCAMP3, VPS33A, CISD2, SLC30A9, CHMP1A, STX3, RAB5C, STX12,
ASPSCR1, RHOT1, DIAPH1, MYH9, IQGAP1, AP1M2, OSBPL11, BCAP31, DOCK1, GNB1, ARHGAP8, TRAPPC3, KIF4A, SEC61B, TLN2, GOPC, BCCIP, PITPNB, SDF4, SEPTIN8, PPP1R9B, RAB14, COPE, SNX4, SNAP23,
AP1G1, NUP50, ANXA6, ADRM1, SEPTIN9, SMAD2, STX17, PKN2, RABL6, ATG5, PRKCD, SCAMP2, IVNS1ABP, PLIN3, SCFD1, LRP10, EXOC8, CNPY3, MAP2K4, SEPTIN14, DYNC1H1, EHD4, USP7, XPO7, FRMPD3,
ANXA2, STEAP3, KIAA0930, COG3, SRRM2, GNAI3, MAPK1, ANXA5, SIPA1L1, AP2B1, SCAMP1, EIF2B3, RAC1, IPCEF1, STAMBPL1, PLEKHG3, ARHGEF10L, FLOT1, ATP6V1A, EIF2D, PDCD4, CS, KBTBD6, STX18, SHB,
SEC61A1, UBC, EXOC5, CTNND1, NIBAN2, CDC27, TM9SF1, COPZ1, GBF1, VPS4A, HTT, GAA, SGK3, RAB19, ATP6V1H, CAB39, TRIP12, KIF1A, OTUD1, CDC42, TXLNG, RAN, STXBP2, VIPAS39, DIDO1,
RAE1, SIGMAR1, ACOT11, SACM1L, SEC31A, RAP1GDS1, TEC, ZW10, RAB5A, CNN2, RAB17, CDIPT, PLEKHF2, VPS4B, GLYR1, RAB23, RABEP1, RAPGEF4, KIF5B, EIF2B2, KIF20B, GOSR2, PPP1CB, BET1, CACYBP,
SFT2D3, GNAI2, ZFPL1, MAD2L1, CPNE3, RAB33B, NSMCE3, CENPV, ERLIN2, ANXA7, SNX13, ZFYVE1, SNX1, VPS25, SNX5, PGAM5, IQGAP3, RHOT2, TAGLN2, POLR1C, EXOC3, STX4, DOCK6, MAP2K3, BIN1,
VPS18, ZWINT, AP2A1, CLPB, ATM, USP8, ZWILCH, MYOF, NCAPG, ANXA3, USP4, TRAPPC4, TAP2, PTPN1, RAB13, VPS37B, LIN7C, MCM2, USP11, RAB11B, PDCD6IP, LGMN, GNAS, STAM, SMAD4,
ARHGAP35, SYNJ2BP, SSX2IP, SEC23A, ULK3, SKP1, PLA2G4B, ANXA11, PLEK2, STAG1, ATP6V1E1, ASAH1, CHP1, TPX2, AHNAK, EIF2B4, EXOC7, MARK2, DCTN2, UHRF1, STX16, RALB, GOSR1, DUSP3, RAB5B,
WASL, POLR1A, LGR5, UNC93B1, PITPNA, PRAF2, RBX1, ANKRD11, RABAC1, ERLIN1, MAPRE1, COPB1, RAB6A, WASF2, GNAI1, RASL11A, TNFAIP8, USE1, SMC3, MYO6, BLOC1S5, STX5, EPS8L3, PIK3C2B, ARL8A,
ADAM10, ALDOA, SCP2, GTSE1, CLINT1, KIFC1, BLOC1S2, CASK, RAB7A, RSF1, PSEN1, CSNK1A1, RABL3, ATP6V0C, ANXA1, TRRAP, EIF4B, EXOC2, KLC1, GOLPH3, SYK, CCND1, PPP5C, CHMP2A, CDK1,
STOML2, RAB1A, MOSPD2, SNX14, RMND1, ERGIC1, CUL1, BAZ1B, XPO4, SNF8, ATP6V0D1, VPS28, DCTN3, CANX, RACK1, ACTN4, GRIPAP1, KLC4, EIF2B5, PHB2, GSK3B, SLC25A33, VTA1, ATP6V1G1, CDC42BPB,
VPS33B, VPS16, FNBP1L, DGKQ, MAPK8, POLR2E, DST, PPM1A, RHEB, CCDC50, AP3D1, VAC14, VAV2, PRKAB1, ARL2, SCFD2, ATG7, EPS8L2, IKBKG, EXOC1, CFL1, HLA-C, HCFC1, TMED10, GNA11,
AGK, NRBP1, CADPS2, VASP, CSNK2A2, VAPB, EXOC6, TBC1D4, SYNE2, RANGAP1, CHMP1B, ILKAP, IST1, TOM1, ELMO3, PPP1CA, ACAP2, AKT1S1, VTI1A, ARF1, URGCP, ARF4, MVP, RIF1, ECSIT,
USP9X, VAMP8, VPS26A, TP53BP2, ARL1, BLOC1S6, FBXO45, TAP1, KLC2, FARSA, AMOT, JAK1, DYNC1I2, LAMP1, MYCBP2, SAR1A, PDS5A, EPS8, TJP2, MAPK8IP3, STXBP3, PDCD6, CDK4, PLEC, KEAP1,
CPNE1, SEL1L, PHB1, DGKK, GIGYF2, RAD50, CTNNB1, RALA, NIPSNAP2, PPP2CA, SNX3, SPECC1L, TFRC, TCEAL1, STAT1, RAB35, MYO7B, DTNBP1, NSF, TLN1, PTP4A1, HOOK1, TP53, H2BC13, SEPTIN7,
RACGAP1, PLS1, FLNB, ANXA4, HAUS1, EXOC4, PLEKHH1, OSBPL9, SNX12, RAB9A, RAB8A, LRCH4, RAB43, USH1C, VPS51, KCTD6, BBS1, RAB18, CKAP5, GCH1, SNX2, HGS, GOLIM4, ZNF24, ATP6V1B2,
RANBP1, SAP18, AIDA, PRKAR2A
